Organism: Caenorhabditis elegans
Source: Alliance of Genome Resources disease annotations
Evidence codes: IEA electronic annotation

Associated genes (1):
- tbck-1 (TBC domain-containing protein kinase-like protein): implicated via orthology, IEA based on TBCK (Hsa)

Disease: infantile hypotonia with psychomotor retardation and characteristic facies-3
An autosomal recessive intellectual developmental disorder characterized by very poor, if any, psychomotor development, poor speech, inability to walk independently and onset at birth or in early infancy that has material basis in homozygous or compound heterozygous mutation in the TBCK gene on chromosome 4q24.
Identifier: DOID:0060935
Synonyms: IHPRF3; SYNDROMIC INFANTILE ENCEPHALOPATHY; TBCK-RELATED CONDITION; TBCK-RELATED DISORDERS; TBCK-related intellectual disability syndrome
Parent terms: is a autosomal recessive intellectual developmental disorder; is a Infantile Hypotonia with Psychomotor Retardation and Characteristic Facies
